Organism: Homo sapiens
Source: Enrichr library Rare Diseases AutoRIF ARCHS4 Predictions
Set type: genes associated with a disease
Resource: https://amp.pharm.mssm.edu/geneshot/

Genes (200):
ACSL1, ADA2, ADAM8, ADGRE2, ADGRE5, ADORA2A, AIF1, ALOX5, AMPD3, AOAH, AP5B1, APBB1IP, APOBR, AQP9, ARAP1, ARHGAP25, ARHGAP27, ARHGAP30, ARHGAP4, ARHGAP45, ARPC1B, ARRB2, BCL3, C3AR1, C5AR1,
CASP4, CASP5, CCR1, CCR5, CD14, CD300LB, CD4, CD53, CD68, CEBPB, CFP, CLEC4E, CLEC7A, CORO1A, CSF1R, CSF2RB, CSK, CTSH, CTSS, CTSZ, CYBA, CYBB, CYTH1, CYTH4, DHX58,
DOCK2, DOK3, EFHD2, EHBP1L1, EHD1, ELF4, ELL, EMILIN2, EVI2B, FCER1G, FCGR2B, FCGRT, FERMT3, FGR, FMNL1, GBP2, GMIP, GNAI2, GPR84, GPSM3, GRK2, GRN, HCK, HCLS1, HK3,
HLA-A, HLA-B, HLA-DRB1, HLA-E, ICAM1, IFI30, IFNGR2, IL10RA, IL17RA, IL6R, IRF1, IRF5, IRF7, IRF9, ITGAM, ITGAX, LAPTM5, LCP1, LCP2, LGALS9, LILRA6, LILRB1, LILRB2, LILRB3, LILRB4,
LITAF, LRRC25, LSP1, LYN, MAN2B1, MGAT1, MOB3C, MPEG1, MX2, MYD88, MYO1F, MYO1G, MYO9B, NADK, NCF1, NCF1B, NCF1C, NCF2, NCF4, NCKAP1L, NFAM1, NFKB1, NFKB2, NFKBIE, NINJ1,
NOD2, NPL, OGFR, OSCAR, PARP10, PARP12, PARVG, PIK3AP1, PIK3R5, PILRA, PLAUR, PLBD1, PLCB2, PLEK, PLEKHO1, PLEKHO2, PPM1M, PPP1R18, PRKCD, PSAP, PTAFR, PTPN6, PTPRE, RASSF5, RELB,
RELT, RHOG, RIN3, RNF19B, RPS6KA1, SAMHD1, SBNO2, SECTM1, SELPLG, SH3BP1, SIGLEC1, SIGLEC9, SIRPA, SLC15A3, SLC43A2, SMAP2, SPI1, SQOR, STAT5A, STAT6, STK40, STX11, STXBP2, TAP1, TBXAS1,
TCIRG1, TFEB, TGFB1, THEMIS2, TLR2, TLR4, TLR8, TMEM127, TNFAIP2, TNFRSF14, TNFRSF1B, TNFSF13, TNIP1, TOM1, TRAF1, TRIM25, TYMP, TYROBP, UNC93B1, VASP, VAV1, VSIR, WAS, WIPF1, ZC3H12A

Gene list: Chronic granulomatous disease
